Blood expression cluster 32: Basophils - Transcription
Homo sapiens, Human Protein Atlas

Genes (291):
ABCD4, ABHD10, ACSS1, ACTR10, ACTR8, ADAM28, ADAT1, AGAP5, AGPAT5, AK9, AKAP11, ALOX12B, ANKRD42, AP1S3, AP3M1, APOM, ARIH1, ARL16, ARL17A, ASB3, ASCC1, ATG4C, ATP10D, B3GALNT1, BCAP29,
BCAR3, BLCAP, BMI1, BTAF1, BTBD7, BTK, C11orf65, C1GALT1, C1orf52, C1orf56, C2CD3, C7orf25, CAPN12, CBFB, CCDC122, CCDC91, CCND1, CDC40, CDKL1, CEP131, CEP164, CGGBP1, CGRRF1, CIPC, CKAP2,
CNOT4, CNOT6L, COA8, COX17, CRCP, CREB3L4, CRPPA, CRTC1, CSNK1G3, CSNK2B, DHTKD1, DMD, DMXL1, DNAAF1, DNAH8, DNAJC14, DNAJC21, DUSP28, DYNC1I2, DYNC2LI1, ECT2, EFCAB13, EFR3B, ELMOD3, ELP1,
ENSG00000255432, ENSG00000258311, ENSG00000269590, EPB41L4A, EPM2AIP1, EPS15L1, FAIM, FAM117A, FAM86B1, FANCB, FANCC, FANCD2, FANCI, FASTKD1, FBXL4, FBXO11, FBXW11, FCGR2B, FCHSD2, FOXJ2, GABRG2, GALNT3, GATC, GOLGA6L9, GPT2,
H1-4, H2AC16, H2AC17, H4C12, HACL1, HARBI1, HCRT, HEATR5B, HECTD4, HERC1, HEXIM1, HOXA5, HOXA9, HSH2D, IDNK, IL7, INKA1, INO80C, INPP5B, IPO11, ITPR1, KCNJ13, KIT, KLHL24, KMT5A,
KNTC1, KPNA5, KRABD5, KRCC1, LATS1, LMBRD2, LMOD3, LNPEP, LRCH3, LYPD6B, LYRM1, LYSMD3, MADD, MAFF, MAP3K8, MAPKBP1, MARCHF6, MBNL3, MCM8, MED19, MED26, MED30, MEX3C, MICAL3, MPHOSPH8,
MTERF1, NALCN, NCOR1, NHLRC2, NIPSNAP3B, NOD1, NPIPA1, NPIPB4, NSUN5, NT5C, ODAPH, OR2A7, OSBPL9, P2RY10, PAF1, PAN3, PCGF3, PDCD4, PDLIM5, PDPR, PERP, PGBD2, PHIP, PLEKHF2, PLGLB1,
PLPP5, PNRC2, POC1B, POGZ, POLR2J2, POLR3B, POLR3G, PPM1E, PRKCB, PRKX, PRMT9, PRXL2C, PSME4, PTPN1, PTPN23, PURA, PYGM, RAB31, RAB3GAP2, RACGAP1, RAD51B, RAPGEF1, RASGRP3, RASSF1, RBBP5,
RBM26, RCBTB1, RGP1, RGS13, RHBDD1, RHOBTB2, RIMKLB, SAMD9, SCAF11, SENP5, SETD9, SLC15A2, SLC50A1, SMAD5, SMPDL3A, SP140L, SPATA4, SPCS2, SPDYE1, SPIN3, STAM2, STARD4, STK26, SUB1, SUCO,
SYCP3, SYNE3, SYPL1, TAPBP, TAPT1, TCF7L1, TEC, TENT5C, TEX9, TFAP2E, TIGD2, TIMCC, TJAP1, TMEM107, TMEM214, TMEM38A, TNRC6A, TOR1AIP2, TP53INP1, TRAPPC2B, TRMT10B, TSPYL1, TSTD1, TTLL3, UBA6,
UFM1, UHRF2, USP22, USP49, USP8, VAT1, XRRA1, ZBTB20, ZBTB39, ZFAND6, ZFPL1, ZKSCAN8, ZMIZ2, ZMYND8, ZNF140, ZNF142, ZNF227, ZNF254, ZNF257, ZNF285, ZNF3, ZNF415, ZNF418, ZNF43, ZNF440,
ZNF443, ZNF473, ZNF490, ZNF547, ZNF559-ZNF177, ZNF568, ZNF581, ZNF587, ZNF608, ZNF684, ZNF700, ZNF718, ZNF793, ZNF808, ZSCAN12, ZSCAN21
